Cell type: Cancer stem cell, Undefined, Head And Neck Squamous Cell Carcinoma
Species: Homo sapiens
Database: CellMarker 2.0
Papers: Stem cell markers: insights from membrane proteomics?. Proteomics 2008 (PMID 19016515) | Elimination of head and neck cancer initiating cells through targeting glucose regulated protein78 signaling. Molecular cancer 2010 (PMID 20979610) | Stem cells in normal development and cancer. Progress in molecular biology and translational science 2010 (PMID 21075331) | Cancer stem cells: problems for therapy?. The Journal of pathology 2010 (PMID 21125672) | CD44 as a stem cell marker in head and neck squamous cell carcinoma. Oncology reports 2011 (PMID 21617876) | Cancer stem cells in head and neck cancer. OncoTargets and therapy 2012 (PMID 23189032) | Plasma membrane proteomics of tumor spheres identify CD166 as a novel marker for cancer stem-like cells in head and neck squamous cell carcinoma. Molecular & cellular proteomics : MCP 2013 (PMID 23903875) | Stem cell profiling in head and neck cancer reveals an Oct-4 expressing subpopulation with properties of chemoresistance. Oral oncology 2014 (PMID 24387977)
Tissue: Undefined
Condition: Head And Neck Squamous Cell Carcinoma

Marker genes (17):
- CD24 (CD24 molecule): experiment (PMID 23189032); review (PMID 26516409)
- ABCG2 (ATP binding cassette subfamily G member 2 (JR blood group)): company (PMID )
- LGR5 (leucine rich repeat containing G protein-coupled receptor 5): reported as GPR49; company (PMID ); review (PMID 33188876)
- SOX2 (SRY-box transcription factor 2): review (PMID 33188876)
- ALDH1A1 (aldehyde dehydrogenase 1 family member A1): reported as ALDH1; company (PMID ); review (PMID 27640754, 33188876)
- NANOG (Nanog homeobox): review (PMID 33188876)
- MET (MET proto-oncogene, receptor tyrosine kinase): reported as HGFR; review (PMID 33188876)
- CD200 (CD200 molecule): review (PMID 33188876)
- ALDH: review (PMID 21125672)
- ALCAM (activated leukocyte cell adhesion molecule): reported as CD166; experiment (PMID 23903875); review (PMID 33188876)
- CD44v3: review (PMID 27640754)
- NGFR (nerve growth factor receptor): reported as CD271; review (PMID 33188876)
- HSPA5 (heat shock protein family A (Hsp70) member 5): reported as GRP78; experiment (PMID 20979610)
- CD44 (CD44 molecule (IN blood group)): company (PMID ); experiment (PMID 21617876, 23189032, 25280025, 25641707); review (PMID 19016515, 21075331, 21125672, 26516409, 27640754, 29391738, 33188876)
- BMI1 (BMI1 proto-oncogene, polycomb ring finger): company (PMID ); experiment (PMID 24800958); review (PMID 33188876)
- POU5F1 (POU class 5 homeobox 1): reported as OCT4; experiment (PMID 24387977); review (PMID 33188876)
- PROM1 (prominin 1): reported as CD133; experiment (PMID 23189032, 25641707); review (PMID 33188876)
